SHOX2 (SHOX homeobox 2)
Homo sapiens, ChIP-Atlas target genes

Method: ChIP-seq peaks within 1 kb of the transcription start site, averaged over public experiments; at most 1,000 genes are listed

Genes ranked by mean peak score (215):
ZNF595, NDUFAB1, OPLAH, ZSCAN31, CLPX, ZAP70, SEC24C, ATP5F1E, ERAP1, NAGLU, TSLIG1, RBBP4, TBX6, LZTR1, NPAS4, STRIP1, LSM10, NTPCR, TYW2, UFD1, CDC45, RIN3, MTRNR2L2, WDR74, PPIL2,
MRPL40, HIRA, WSB1, TCERG1, SEC14L1, LEPROTL1, CARD8, UTP11, CCDC124, PANK4, PIGZ, UHMK1, NUP214, GTF2H4, CDK5RAP2, FEM1A, CXXC1, DHX40, UNK, DYNC2I2, ARID4A, ACBD5, VPS29, RAD9B, PAFAH2,
UBE2L3, MED15, MAPK1, GP1BB, TOP3B, PEMT, SRRM2, PPFIA4, DYNLT4, BTBD19, KHSRP, RBBP5, SIRT4, THAP7, SAMD9L, SNRPE, SDF2L1, POMK, P2RX6, BANP, HTR5A, SPATC1L, TMEM191B, CCDC137, SKIC2,
NELFE, ZFYVE1, IPO13, GTF2IRD1, SFT2D2, ZNF484, SUMO2, SLC7A5, CMTM3, DTX2, PPP1R12B, SMDT1, ZBTB35, ZCCHC7, ILF3, C1orf174, PRAME, P4HB, NADK2, IFRD2, FBXW11, ADGRG3, DNAJB4, FBXL19, SPG11,
LENG8, HNRNPH1, AURKAIP1, WTAP, UBA5, SOD2, NAPEPLD, TMIGD3, STK40, ADORA3, EIF2D, LRRC61, HSPA9, PLD3, NUPR1, METTL3, C19orf47, ADK, GALK2, COPS2, PDE12, SLC35E2A, KAT5, C1orf74, RAB11B,
SUPV3L1, RIMBP3C, RIMBP3B, GTPBP2, CCRL2, ZNF764, SCYL3, RPSA, RPA2, MGA, HEATR1, VDAC2, TARBP2, RTL10, GNB1L, GABPA, DGCR8, ATP5PF, MSL2, MDM4, PRPSAP1, SNRPA, ACTMAP, RIMBP3, TRUB2,
COQ4, MRPL53, BBLN, ANKRD13D, CHD4, TOE1, MUTYH, TXLNA, SF3A3, PSMB5, NDUFS7, MPND, OR8G2P, DMAP1, CRKL, CALCOCO1, EIF3B, HERPUD1, GSPT1, CWC25, MRPL38, KIF2A, UBR2, TSR1, TRMT2A,
SGSM2, RANBP1, POLR2J3, NBPF1, PLEKHM3, MMACHC, CCDC163, TNFAIP1, IFT20, BROX, AIDA, TNXB, EIF1AD, BANF1, DCAF10, HEMK2, BAG6, PEF1, ORMDL3, ADAM15, ZNF628, LOXL3, DOK1, ADNP, PPP5D1P,
CALM3, TSC2, SYF2, NTHL1, AFF4, STX4, POLDIP3, DDOST, BMP4, TBX4, ISL1, GJA1, RUNX2, NKX2-5, NKX2-3
